slow endocytic recycling
Rattus norvegicus, Gene Ontology annotations

The directed movement of membrane-bounded vesicles from deep (non-peripheral) compartments endocytic compartments back to the plasma membrane where they are recycled for further rounds of transport.

Identifier: GO:0032458
Parent terms: is a endocytic recycling
Aspect: biological process
Evidence codes: IEA electronic annotation; ISO sequence orthology; ISS sequence or structural similarity

Genes annotated directly (2):
- Micall1 (MICAL-like 1): involved in, ISS; ISO
- Vps13b (vacuolar protein sorting 13 homolog B): involved in, IEA; ISO
